Organism: Homo sapiens
Source: ChEA3 tissue library, liver
Content: genes co-expressed with the factor in samples of this tissue

Co-expressed genes (300):
ZNF850, ZNF724, LRBA, RIF1, MMS22L, PPIP5K2, ZNF772, ZGRF1, BRCA2, ZNF543, TRIM59, ATP6V0A2, AFG2A, FRYL, ZNF431, ZNF714, RANBP2, KNTC1, ZNF451, POLQ, SMAD2, ALMS1, MATR3, PHF6, FANCD2,
ZNF207, GAB1, CEP97, USP24, RBM15, JARID2, ATAD2B, GSTCD, DCP2, ESCO2, CEP295, AQR, ARID2, RBL1, ZNF8, UBR1, ZNF426, BLM, CNOT1, RNF144A, CEP192, DCAF16, HELLS, ANKRD27, MED13L,
KIF18A, CCP110, DHX15, DHX9, SPN, DPY19L2P1, NAA15, FBXO5, KNOP1P2, GAPVD1, TAFA2, CEP152, PLK4, ZNF100, BMP2K, USP37, G2E3, PHIP, VPS13B, PPP1R12A, SMCHD1, NBAS, SGO2, POMK, ATP11B,
H1-4, TTF2, CENPE, PIKFYVE, PCNX4, ABRAXAS1, H2AC21, ITGA4, SP4, ZNF776, BRIP1, PLCG2, TAF4B, MIS18BP1, NPAT, AC002543.2, RP4-814D15.1, AP004290.1, KDM5A, AC013474.4, ZNF460, ASPM, ANAPC1, H4C5, INTS6L,
ZNF43, ZNF730, CHEK1, MRE11, H1-3, DBF4, MED28, RAPGEF6, BTRC, AC005042.2, PRR14L, BIRC6, WDHD1, RP11-474L11.5, SMG1P4, H1-2, DNAJC6, CLASP2, CCDC144CP, MTREX, USP34, CPSF2, ZNF8-ERVK3-1, CEP135, GPR52,
KDM3B, PCF11, KNL1, H1-5, H2BC14, ZNF530, FANCB, TATDN2P2, TFRC, ABCC5, H2BC27P, AMMECR1, NSD2, H2BC26, ZNF708, SCAF8, TANC1, FUBP1, RLIM, CIP2A, TGS1, ATP7A, UBR5, XPO4, YOD1,
XRCC2, SMARCAD1, FAR1, CENPC, KIF11, CENPF, ZSCAN12, SYCP2L, ATM, USP15, TPR, KIF24, CDKAL1, KIF20B, ZNF518B, GPATCH2L, RPL7AP10, SACK1A, TTK, MTF2, TRA2B, RP11-174F8.1, HLTF, SLC25A21, STXBP5,
TET3, SENP6, RP11-575G13.2, ZNF678, KIT, TRIP12, HERC1, PPP6R3, TFDP2, MBOAT2, VRK1, SENP5, VPS13A, ANK1, KIF15, KBTBD8, LCOR, DPY19L2, ARMC8, CENPP, SMARCA5, SPECC1, PIP5K1B, DPRXP1, RP11-506H20.2,
CENPK, HIPK1, CA8, CEP350, GIGYF2, RBM12B, MGA, RP11-117N2.2, SPTA1, TMPO, CENPI, TAS2R64P, ST8SIA6, TOPBP1, SRSF10, AC159540.14, SMC4, MCM8, KIF14, NUP153, ATAD5, STIL, AGO2, RAPGEF2, H2BC9,
ZBTB34, TEX10, ZNF175, ZNF273, AC004381.6, AC002366.3, SMC2, RP11-107K17.2, KCNH2, RHAG, CLCN3, WRN, BACH1, GTF3C3, QTRT1P1, CRYBA4, ASIC4, MTBP, CLTC, GMPS, CDC27, PSMD10P1, H4C11, DNA2, STRBP,
HK1, AC010240.2, IARS1, RP11-631M21.7, AC007256.5, H2AC20, ARHGAP11A, TAS2R19, FNIP1, LDB1, ZNF829, NSD3, BDP1, MCM10, DIAPH3, ZFP82, ZSCAN25, HAUS6, HECTD4, RP11-288K12.1, HEATR1, ZNF90P1, LXN, NCAPG, USP32,
DDX50P1, LARS1, MBD5, RP11-10L12.2, INTS2, ZNF586, DDX6, XPO1, MDN1, PRPF40A, RFESD, AUNIP, KMT2C, H2AC18, MSH6, VPS13C, CHD7, AL133244.1, DDX18P5, SIGLEC6, FER, SOFU1, SPTB, SASS6, RAD51B

Transcription factor: ZNF551 (zinc finger protein 551)
